Paraventricular hypothalamic nucleus, magnocellular division, medial magnocellular part
Mus musculus (genes given as human orthologs), Harmonizome dataset Allen Brain Atlas Adult Mouse Brain Tissue Gene Expression Profiles

Set type: tissue
Association: gene-tissue associations by differential expression of gene across tissues
Measurement: gene expression by in situ hybridization

High expression (959):
SNTB2, ACSM5, SPRYD7, OXT, SEMA6C, PYROXD2, BTLA, SPEF2, CNN2, ARHGAP27, CYYR1, HM13, ERP29, CSPP1, IPO9, COMMD8, TMED3, SIM1, CD93, DNAJB9, MAMSTR, SLC13A5, ERN1, SLC37A1, CREB1,
KCNA5, NKAPD1, DICER1, LRPAP1, ANGPT1, GNS, TCF3, TBCK, SCAP, TMEM175, NPB, AOAH, TENT5A, GFI1, CDH1, OTP, CADM1, ORMDL1, HNF4G, CCNC, GPR101, GLG1, AASDHPPT, BTNL2, MTIF3,
TRA2B, MARCHF7, CACFD1, MAGEH1, KCNK16, PRELID1, FRAT1, ULK3, XBP1, NKTR, DHRS9, BANK1, CYP21A2, KIAA1328, CUTC, IL4R, NPHP3, MESD, LOC728763, CSF1, HMMR, ATG5, HUWE1, DNAH9, SLC35F4,
AVP, SLC35B1, MAGOHB, FOXD4, CLEC1B, PCSK1, PDIA3, RPN1, RPL10, TLL2, SPINK5, PRKACB, KRT8, SPCS2, PTPRH, CHAC1, PUS7, RPL19, CLDN5, SIGLECL1, SENP7, PPAN, DNAH1, AGBL2, COX19,
RGS5, LAMA4, UGT2B7, AATF, GREB1, PRPF38A, TERB1, KLHL36, PROM1, CXXC4, EFCAB9, ITGB3, FUCA2, SNORC, RPL35, PPP1R3A, CAPRIN2, PPWD1, ZIC4, HSPA5, CCT5, MZF1, YY1, TMEM164, GALNT5,
SLC30A10, SARAF, HSP90B1, TCEA3, CASP4, ALG6, ASPM, ZNF407, SEC61B, PDE6H, GPX1, BRF2, TM7SF3, TAF9B, RABIF, PLA2R1, FIGN, TARBP2, CCDC82, CLIP2, CASP6, MAK, ZDBF2, DHX40, ESR2,
TLL1, PNMA5, POF1B, RSBN1L, AMY2B, ART5, A1BG, LGALS12, GLB1, POT1, SAP18, PLD3, CPA4, GPX3, DDX55, DOP1A, ARFGEF3, TEX44, GALNS, TNPO1, STX3, THAP4, PSMB11, ATXN7L3B, ECE2,
NEU2, PPP6C, APOA5, C14orf39, ITGB1, RSPH3, TSR2, FSCN2, ATP13A5, MTERF3, RPL23, MICOS13, CPB2, ANKRD65, GPR146, BPI, GTF2H3, ARL4A, SZRD1, NMUR2, TMX4, TMX1, MOV10, MFSD2A, PDIA6,
POLR1D, CALCR, TP53INP1, NAA35, EEF1D, DYNLT4, ARHGAP4, PSPN, SETDB1, PCDHA11, ATOH1, RDH14, PTGER1, RRM1, HESX1, SPATA24, QPCTL, FER1L5, PLAC8L1, TNFRSF8, NLRC4, PUSL1, PDGFRA, CFAP54, OIT3,
AHCY, ATG2B, ECI2, BNC1, BIRC2, SEC24D, FCRLA, PDCL3, NNAT, CDH16, CLCN5, ADAM21, SLC17A9, SLC25A13, PABPN1, AMT, GLP1R, MC4R, CRTC3, SURF4, TAF6L, KLHDC8B, HNRNPH3, SUFU, MLST8,
ACIN1, SRPK3, ZSCAN20, PCDH18, PAPSS1, RPL31, GPLD1, RING1, CBLN4, CYP2J2, GLYR1, RFXANK, OTOS, CASD1, UFL1, CEP112, SLC7A1, NTPCR, P2RX1, ADGRG1, RPS2, MAN2C1, WT1, LSM12, DNAH2,
PEX12, DYNLRB1, IL36R, AFP, ECT2, FAM20B, HTR2B, CSPG4, WSB1, KLKB1, ADHFE1, KDM5A, QNG1, AS3MT, CTDP1, NENF, KDELR2, LTO1, NEU4, MFSD1, MAP1S, FTSJ3, SAR1A, GPR50, ACVRL1,
CDH5, RNASE2, SOX17, CHML, SLC39A11, IQCB1, PLPP7, PGRMC1, ALDOB, GRIK1, TDRD1, C3AR1, ZC3H14, ABCD1, TMPO, FAM120C, ZNF35, GPAT3, RXFP3, CMIP, RER1, BCL3, ILK, CFAP45, SNX14,
SPINT2, SLC8A3, CCDC125, TRPV2, ANKRD2, LIMK1, PRMT1, RPS12, IL10RB, REST, RPL30, BSCL2, PDXK, GKAP1, TPMT, GALR1, CRH, SHOC1, SLF1, DIS3, GPR3, PACC1, AGPAT1, ZMYM3, TRO,
ERCC3, PGRMC2, CEBPA, GABRG1, FADS2, DERL1, LRRC15, TRAPPC14, MFSD11, NCOA5, LY96, SLCO6A1, PYGL, ZCCHC18, NOTCH4, HOXA3, CCDC180, ASNSD1, RPL14, CBX7, BLOC1S2, ERG, MBD6, SNX33, GRTP1,
SP4, RPS3, CISH, C14orf180, ICA1L, KEAP1, PSEN1, ATE1, GP1BB, RBBP6, C1orf54, DTYMK, SLC26A1, N4BP2, XIRP2, PRPF4, PRR23A, CLDN19, NUP205, ICAM1, TGDS, AGBL3, BBX, P2RY14, FAM50A,
ETNPPL, BAHCC1, SGSM1, PLCD3, GPR17, ABCB4, CFAP43, SMARCA4, ATIC, ARVCF, ZSCAN21, STARD3NL, CTH, SULT6B1, MUC15, IFNLR1, NADK2, POLR1H, OMP, TAS2R41, FNDC9, SHC1, ZBTB33, PLXDC2, HYOU1,
KCTD10, CSF3R, IGSF1, PPP1R14C, HNRNPH1, ALOX15, EZH1, MYF5, ALDH3A1, TM2D3, CCSER1, NHEJ1, SLC49A4, HYPK, PTPRN, IL27RA, GJD4, SAMD14, IFNK, OPRM1, DARS2, FBXL18, LOC730159, C18orf54, TM4SF20,
EXOC3, ZMYM5, DNAI3, MAP3K21, TNFAIP3, KIAA0040, ADAMTS10, CEP170, FHL1, BACE2, MYD88, EXOSC6, RXFP2, CREB3L2, TMEM176B, EEF1B2, SLC6A19, MAGEL2, DYNC2H1, CHRNA2, PSMD14, SNAPC1, ADISSP, FGF23, BLTP1,
GNG2, RNF186, SOX12, IFT27, CNGA4, PRSS41, TPO, CRLS1, TMEM273, ACADVL, TMEM41A, TCEA2, CDC14B, VPREB3, FASTKD1, PLEKHA3, CLPSL2, RHAG, ATG4A, MRGPRE, ZMYND15, TEX22, AIDA, SSR1, MR1,
GLRA2, ZFP64, REV3L, OR11H6, ADSS2, SEC61G, TRMT1, HOXB4, BMP4, EED, RAB9A, ASB15, TTLL8, ACOT12, COG3, GIMAP1-GIMAP5, PCSK1N, N4BP1, PIERCE2, FBXL2, GOLT1A, HSPA13, TCF25, ABHD8, EIF3I,
VSIR, PRSS37, DEDD, DZIP3, GOT1L1, CLCA4, COX18, ITGA2B, FXYD6, SOX11, CD163, SRSF3, RNPC3, GPR139, ZNF25, CTXN2, LFNG, POC1B, METTL25B, NAP1L3, SH3BP5L, ZMYM4, ARSK, RAB9B, CD300LB,
AAMP, DLK1, SERINC4, DEPDC1B, ATP1B4, RAD51C, RAB3B, ANKRD1, FGF4, FLT3LG, IGSF23, CGA, FGFRL1, MEMO1, ETFA, FIS1, RPL13, SPECC1L, MYOCD, UBE2H, SRMS, TMTC4, ENDOG, CD99L2, FBXO10,
SOS2, CIAO2A, HIGD1B, GGCX, MAD2L1, RC3H1, UNC5D, RHBG, CANX, CAPN10, CACNG4, UTP15, ITIH3, A3GALT2, RPS19, MYCL, PGPEP1L, TIA1, SDC3, NPEPPS, AVPR1A, CERS5, PANX1, VAX1, ATG16L2,
FAM53C, ELF1, YBX2, ADAMTS5, PDIA4, YAE1, FCGR2B, CLEC12A, PSME1, AKR7A2, GABRG2, TCP1, ARHGEF40, FERMT2, PSMG1, MDC1, BAIAP3, REG4, LCA5, MMP12, TMED1, OR4K5, TYMS, LRIT2, CD79B,
GPX6, GBX1, TRAM1L1, PCDH17, PTBP1, TMEM119, GTF2H2, ASTN1, GP2, PDS5B, SLC25A10, POLQ, TINAGL1, DCAF7, BCL10, PRIM1, SLC7A5, MOSMO, CR2, SLC13A1, USP11, TRPC5, ALX3, P2RY6, SART1,
DNAJB13, TSLIG2, SFR1, KIDINS220, ACY1, OSBPL1A, SGCZ, C16orf95, NOS3, DDX39A, EPB41L4B, PARP8, RGS2, RUFY4, MAP3K11, TMPRSS15, RCN2, NONO, POLD4, CAPS2, RAD51D, TRIL, OSR2, GTF3C2, GART,
CAPZA3, ADH4, EPM2AIP1, TSLP, SGMS1, FKTN, CFI, CACNG1, UGT1A1, SWI5, SOD1, EMC6, PPT1, EID2B, MYEF2, ATP13A4, SLC25A29, SLX9, RNF215, PCDHGC4, METTL27, SNX31, DDX24, KRABD3, NT5E,
EPB41L4A, PYY, RHBDD2, CTNNA3, CST5, RPS23, MAPK15, ZMYM6, GDPD2, CDH2, POPDC3, NR3C1, MTNAP1, ADAM29, C19orf44, YDJC, NGB, CFAP100, MBOAT7, CRB1, GABRQ, DISC1, LMBR1, ARHGEF26, BAG2,
TMEM222, DMAC2L, NEURL3, TMEM106C, ARHGAP36, POLA1, NOB1, DDX50, OR8H1, GALNT16, UGT2B17, KDM2A, HACL2, CAPN6, CTSV, GABRG3, P4HA2, ESR1, LRRC36, MAP2K3, B9D1, PSMB4, LY6G5B, PTCHD3, CHAF1B,
SLC35F2, COL4A1, NUDT16, SNX4, BTRC, BMP10, ANKRD24, HSD17B6, GGPS1, MORF4L2, SLC38A11, PLA2G6, CNTNAP3, SRSF1, MAST4, CBLC, SPMAP2L, PRPF6, CARTPT, EBPL, SCG2, F8, ANAPC5, NYNRIN, MSR1,
ZNF280D, DDR1, CTDSP1, SPG7, MRNIP, FAM217B, SBF2, TSKU, ACMSD, CRADD, RPL11, OPRK1, TMEM212, PTPN11, CIMAP2, ZBTB5, SHC2, TBC1D14, ALG5, THSD7B, DAP, BLK, AKAP8, NFRKB, LGALS8,
USP22, LY6H, MPZL1, PSMD3, ALOX12, LMAN1L, AMHR2, MCFD2, NCAM1, RCN1, VTI1B, TOM1, MARVELD2, CHKA, PARM1, UBL4B, KISS1R, NALCN, RPL37A, SNX8, ACADSB, CRNKL1, WDR27, ASAH1, NLGN2,
KCNQ1, MMP27, LSM2, NDUFA5, DNAH8, RPS17, ZNF565, RPS15A, ASIC3, ANKRD23, GC, IRF8, LEFTY2, TEX36, RRP7A, CALB1, SRP72, P4HB, SND1, TACR2, USP29, LTAP1, SETD5, ASB7, TIMM50,
POLD1, COL15A1, LRCOL1, CNFN, SYCP3, IFNE, AWAT1, WDR33, ZBTB7C, TP53BP1, ARG2, HUNK, RPS26, EDC4, RPS25, DNAH14, RBM19, FHL5, NIPSNAP1, SLC9A3, ZFP57, SYNPO2L, FAM174C, EPHX2, LSAMP,
ASCL2, C16orf54, RABAC1, LGSN, KCTD21, WDR72, PPM1M, GPR55, TNNT2, GP9, SPATA31G1, LENG1, SLC44A2, MED11, CROCC, PODXL2, CLCA2, CUBN, EPHB3, ARMCX1, GEM, MXD4, ALPK1, SAMHD1, RGCC,
ZNF43, BEX1, SERPINA11, SMTNL2, NLGN3, CHD1L, LAPTM5, TAF4B, CCNO, DOCK6, PRPSAP2, FGF7, ZBTB26, PLAC8, HCRT, TRH, RPS8, TMOD3, SPMIP9, TMEM54, GSK3B, VKORC1L1, LY6D, ESAM, PCBP4,
SRXN1, PIK3IP1, HIKESHI, CD38, GSTM3, PRPF19, MYCBP2, GUF1, SAA2-SAA4, RPL18A, NR0B2, SRP68, PLPPR1, STK32A, GIGYF1, FIGLA, TGIF2LX, C1D, WTIP, HAP1, ARMC10, PAOX, FEZF1, SLC29A3, GLT6D1,
GDPD3, TRABD, IFIT1, PDLIM5, AK2, STOML3, NUP160, HOGA1, KANSL2

Low expression (630):
RBM46 MANEA INTS6L AMZ1 TIPRL POLR1F CCT8L2 GNA13 URB1 POLR2H MTPAP ERI2 FHIP1A TIMM21 TBP CLEC12B FPR2 TIRAP ENO3 NTNG2 JAKMIP2 PDZD8 MRC2 ZNF22 SIAH2
BRI3 KLHL41 DHPS GPR18 LRRC56 MMP2 STAB2 ARL6IP6 ACTC1 MLXIP KRT76 GTF2A1 ACTL7A CDC42BPB KRT36 ABCD2 TPX2 GPR150 SAXO4 SLC25A37 MARCHF10 RNF144B ADAMTSL5 CLN8 COQ8A
RANBP6 OAZ3 SMCR8 SLC7A2 ERF DNA2 GLRX3 RBIS CYP2C8 FILIP1L ZNF316 PRXL2C FANCA CELA2A UBAP1 ZBTB11 BLOC1S3 TBC1D22A TUFM CCDC174 APOBEC2 PLIN3 SEMA3E TMEM69 GML
ZNF526 AUNIP SCX C8orf58 KLHL6 ANKRD33B CCNG2 UBIAD1 RRP1B TAS2R14 OSR1 HYKK TAF2 ZC3H4 RABEP2 AKT2 WDR44 NR6A1 USH1C SLC4A10 ITPKA CD2 CFAP221 EFL1 USB1
MCM5 POFUT1 PFKFB1 MAGEA10 IKZF5 PABPC1L ZNF469 SLC22A25 NDUFV1 TMEM97 HORMAD2 RNF182 FAM111A OLIG2 SPIC ACTA1 CDX4 UTS2R VTI1A LAMA5 DDX20 CANT1 CCDC93 ST8SIA5 PLPP6
SEC14L4 MIEF1 TNNI2 KCNAB3 PLEKHO1 AHNAK2 NAPRT RASSF6 NLRP12 MZT1 ACTRT2 MSH3 E2F4 ATG14 ATP6V1G3 SERTAD3 CYB5D2 SYNDIG1L PRAM1 LRRK1 KIAA1614 F13B LRBA GFRA4 CHCHD7
AP5Z1 B4GALNT3 DRC9 REN FAM219B CHD9 STAP2 BMP6 TFDP2 FAM228B ZFAND1 PPIE MAMDC2 FKBP7 EHMT2 PADI3 HPD DDX19A CALN1 RBPJ RAB11B BMP5 PRR14L EXOC2 SNF8
MAX ARMC3 PRKD2 AIRE APOA4 MINDY2 UEVLD METTL14 SNAP23 GXYLT2 CD226 ULK4 C1orf159 DEPDC1 ABCC1 SLC25A21 IER5 FAF1 ECM2 HFE HSD3B2 ABCA6 HOXB9 CRTAM HNRNPH2
HSPB6 TMEM37 CDC37 TAOK3 TMEM60 SYAP1 GCDH TEX55 RANBP3 UBE2B LRIT1 ZBTB43 BACC1 DAZAP2 H2AJ GK5 S100A9 EPPK1 MAN2A2 ANXA1 KCNC3 ASF1A GP1BA STAT5A RARA
SLITRK5 RECQL ACBD6 DPP7 NOL8 PXMP2 SIGMAR1 RAB23 PLK1 WRAP53 TFIP11 ZNF613 POP1 ITGB1BP1 CCDC85B GPATCH8 LCP2 AQP11 KCNA2 CCDC14 SKI ZNF217 AOPEP ZBTB18 TBX19
SCFD2 UGT2A3 ARAP3 ALG1 CLRN1 HLTF SCGB1A1 SPDL1 TNFSF4 DCP2 MOB3C RIPK1 CKM TMEM170A ABLIM2 HMGCL GAL3ST4 CBY2 KLHDC7A CCDC102A ARFRP1 CCR7 SP7 POLR3A SLC36A3
LALBA OCSTAMP THEM6 VAMP8 CNKSR1 CSRNP1 IL1RAPL2 DHDH NDUFS4 RECQL4 ACOX2 NUMB SEPTIN12 FBXL14 TRMO HYAL2 LRRC14B SFTPA1 AK9 CRISPLD2 EPG5 SOX30 MKNK2 DLGAP2 IGFN1
ATP6V1B1 ESF1 MFSD8 ACTG2 MCTS1 SPATA18 IFT20 SLC37A4 RUNDC1 MCU GNB5 KLHL31 ZFTRAF1 SESN2 STAC FBXO27 KLHL28 ZNF317 CLIC3 ZNF710 ZIK1 SFTPD C2CD3 OR2V2 ZBP1
ASGR1 MARK2 PGAP3 SACK1F SNX17 FBXO40 ABCB8 TNNI3K ECM1 ANKH SNX7 RTF2 TMEM140 TRIAP1 SOCS4 KLC3 SHPK KDM7A CYGB NUDT17 FNBP4 COQ6 INSC CCNI UBR7
PGAP6 COPS9 SELENOT COL4A4 PXMP4 OTC OVOS2P RNF19B BRCC3 C16orf86 LDLRAP1 URB2 ARID4B VWDE HS6ST1 DFFA FITM2 PC IPPK SAP30BP PSRC1 TMEM230 SLC25A5 B4GALT2 WDR70
MUTYH GPR152 DOK4 INSYN1 THOC7 GJB1 INSM2 EXOC6B OR10S1 B3GNT4 WASF3 VNN1 NUFIP2 CLMB RASA3 NIF3L1 TOMM70 ERICH6B RABGEF1 MAB21L3 POP5 GGT6 TRAF2 CLVS2 BOP1
ARHGAP15 BCAT2 HSPB1 CEP76 FBXO2 CFAP69 SUGT1 ARL13A ENTPD7 MAN2A1 LIG4 STX6 EFCAB7 CABLES2 C1R PRICKLE3 TMEM116 TRIM33 RBPJL TUSC1 HOXD1 THOP1 PORCN KCNJ11 LGI2
SUCLG2 NPHS1 A4GNT TMEM177 LPXN CFAP251 BRAF SLC7A14 PRADC1 IRF4 PAX9 ACY3 C6orf163 JSRP1 MYOC ADAM11 LACTB MOCOS G0S2 ARAP2 C8orf82 GPAM ORC6 ZNF277 GPSM3
KCNA1 PTPMT1 RBM26 EQTN PPHLN1 RCOR1 TMC3 SLC13A4 DIRAS2 RNMT ANKRD33 GLT8D2 NDUFA1 SUPT4H1 RASGEF1B TBR1 C16orf90 UPK1B ASPRV1 TOMM34 IL11RA GDNF DLX5 ADRA1D CFL1
SRPK1 PLA2G4B NR4A1 NSUN5 NPAS4 ICAM4 PYCR1 ZNF275 IRF2 PIBF1 LTB SLCO5A1 ASB12 IGFBP6 SHB ANTXR1 WDR73 KANK4 ATP8B1 TMC5 SMG8 CLIP1 NDUFV3 MGST3 CYREN
ADCY9 HOXD9 PPP4R3B AP3S1 XPOT DPPA5 NEIL3 WARS1 LAMTOR3 RXFP4 BRI3BP MLXIPL PLSCR5 TMEM253 DHX37 KLHL27 NRCAM SLC60A2 CHDH PTCHD4 CHIT1 ZNF646 POLR3G ATP5MF-PTCD1 APAF1
F2RL3 TGFBR2 NPR3 CREB3L4 RBM28 R3HCC1L SLC19A3 TEDC2 SYNGR4 SOX21 CACNA1S TNKS2 CFAP298 CCL13 TSGA10 IP6K3 GINS3 ZFP69 DLGAP4 HOXD12 GEMIN8 CYP2S1 ZNG1A MRO PEBP1
CHAD HOXB5 LEFTY1 PHLDA2 BCL2L15 CALHM4 ZDHHC18 KCNK6 PIP4K2A TRMT61A ZBTB38 CPD HMX2 FUT1 TWIST1 ALOXE3 STRA6 PRM3 RAP1GAP2 RBPMS2 ECSIT ZDHHC3 SYCE2 SLC7A6OS OTUD7B
TLX3 PABPC1 TCN2 CFAP119 RBAK EGR2 TMED7 IL12B SPATA3 PACRG COMMD9 FBXW9 TMEM42 SEPTIN6 BOLA3 UBE2G1 TMCO4 MTUS1 ACOT1 DUSP28 HSD17B1 CDC40 DBP LYPLA2 KCNG4
NPM2 TAS2R38 TIPARP HNF1B KAZALD1 KCNA3 STX8 ANXA6 CCDC12 CSGALNACT1 ODAD1 TASL LYSET ARC PHLDB1 PPM1L MYO6 GIN1 PIGG MYBL2 TEPSIN OTUD6B MNAT1 NMUR1 RNF112
FSIP1 TTC23 ZNF322 C12orf56 PROX2
